Organism: Sus scrofa
Source: Gene Ontology annotations
Aspect: cellular component
Evidence codes: IBA biological aspect of ancestor; IEA electronic annotation

Genes annotated directly (5):
- CETN2 (centrin 2): part of, IEA
- CETN3 (centrin 3): part of, IEA
- ENY2: part of, IBA; IEA
- MCM3AP (minichromosome maintenance complex component 3 associated protein): part of, IBA; IEA
- PCID2 (PCI domain containing 2): part of, IBA; IEA

GO term: transcription export complex 2
A protein complex that couples SAGA-dependent gene expression to mRNA export at the inner side of the nuclear pore complex (NPC). The TREX-2 complex is tethered to the inner side of the NPC via the nucleoporins Nup1 and Nup60; in S. cerevisiae it contains Sac3p, Thp1p, Sem1, Sus1p and Cdc31p.
Identifier: GO:0070390
Synonyms: Sac3-Thp1-Sus1-Sem1-Cdc31 complex; TREX-2 complex
Parent terms: is a nuclear protein-containing complex
